Organism: Homo sapiens
Source: ChEA3 tissue library, heart
Content: genes co-expressed with the factor in samples of this tissue

Co-expressed genes (300):
CFL1P1, TTC34, ZNF571, HNRNPA1P14, ALOX12P2, NPAP1, NBPF1, RP11-453N18.1, RPL7P11, LRRC37A9P, CHMP1B2P, TESPA1, PHB1P9, IGFL4, SIAH1, XKR5, EIF4BP5, RP11-646I6.3, RBM4B, GOLGA2P11, DYNAP, CECR7, GTF2IP12, ZNF701, ZKSCAN2,
OPRM1, FCRL3, RP11-15H20.8, RDH16, XYLB, RP11-317B17.4, ZNF549, RP11-167N24.3, CCDC148, PFN1P2, ZC3H12B, ZNF552, PCGF3, SIGLEC8, ZNF462, KCNB1, MTERF1, BACH2, RP11-382A20.1, UTS2B, TUBA1B, LINC00680, FBXW8, FAM47E, LRRC37BP1,
LRRC37B, HSD17B2, ZNF154, PHLPP2, IYD, GTF2IP7, STXBP4, OFD1P17, PRDM2, FAM227A, CENPN, RP11-384K6.6, TMEM254, LRRC37A4P, ENPP7P8, ZNF778, ARMCX4, PRKAB1, EFCAB5, ZBTB35, BMS1P1, ZNF140, CCDC171, DET1, KIAA2012,
SPDYE2, CEP152, PTMAP1, SPDYE5, AC007875.2, NCBP3, DUSP18, ITFG2, USP3, DNMBP, ESR2, SLC35F4, PSPC1, DHX57, WRN, GLYATL1, RAD52, STIM2, EAF1, TPM3P9, ZKSCAN7, SPDYE21, ZNF519, PRR4, ZNF625,
CDC14A, AP000350.6, SRGAP1, ANKEF1, SEPTIN7P1, PPFIA1, ASXL3, SPDYE6, NVL, ACSF3, TET3, NOL10, TPH2, KIF27, CSNK2A1, NUP214, SGO1, ZBED3, EFHC1, H2BC12, FAM86B1, RP11-49K24.5, OR7A5, PRDM4, SMAD1,
EDRF1, BICD1, SPIN4, CLUHP3, GPATCH2L, SUZ12P1, ALG10, STAM, TMEM260, TCTN2, ZNF773, BTBD3, DTNB, FAM149B1, CA5B, PRICKLE2, TULP4, HLA-DPB2, RP1-283E3.4, CHRM5, GTF2IP20, BEND3, XX-CR54.1, RP11-1277A3.2, DCP1A,
EIF4ENIF1, FBXO25, SLC13A4, AFG3L1P, POLR1HASP, RP11-113C12.4, SLX4, MYADM, RP11-226E21.4, CSNK1G1, DCTN5, CFAP44, RP11-345P4.6, WDR89, RP13-726E6.2, ANKFY1, EPC1, SLC71A3P, NFATC3, SETMAR, KAT6B, HLA-L, INTS4P1, TMPRSS11B, ZNF490,
DTWD1, CCDC150P1, TPTEP1, DGCR8, ENPP7P2, TNFRSF13C, HMGN2P46, SNX18P3, FTH1P4, TAC4, AC021876.4, LL22NC03-80A10.6, SAXO2, EPS15P1, TRPV6, ZNF134, GBP6, CDC123, CFAP92, CFAP91, MLLT10, CREB1, SHISAL2A, FAM186A, SATB2,
TIAM2, DONSON, GSTO2, MRPS31P5, RPL13P4, RP5-1065J22.4, ZNF19, SULT1C5P, CTTNBP2NL, RPP38, MASP2, ANKRD61, IFT38, CCND2, RAB11FIP1P1, PARG, DCP1B, ZNF852, HSPA14, LRRC37A17P, HNRNPU, NBPF12, PSMD10P1, HNRNPA1L2, CHRNA2,
B3GALT5, MAL2, MCM9, RAB40A, PARGP1, EHBP1, NBPF3, CAPS2, STX6, RPL7P26, MYB, EXOSC10, CTB-75G16.1, SLC22A25, NRG4, AKR1B15, INSL4, AC004076.7, HYDIN, CCT6A3P, PDPK1, ZNF621, SPATA17, MCPH1, BMS1P17,
ZSCAN32, INSL6, SOX5, CLSTN2, RP11-8L18.2, ZNF761, BMS1, RP11-271K11.5, CTD-2666L21.2, KIF28P, TACR2, AC006116.20, AC243790.1, SLCO4C1, PDPR, USP6NL, TEX35, BEST4, RP1-274L7.4, RP11-274B21.2, ZNF532, CYP2E1, E2F8, ZNF273, L3MBTL1,
ELOA, DNAAF4, FABP7, WWOX, PRIM2, EMC3-AS1, SCIN, ZNF718, CHTOP, KCTD14, RP11-1023L17.1, OBI1, CTD-2116N17.1, SCN8A, ERVW-1, MACC1, ERVK3-1, C1QTNF3-AMACR, METTL6, NOTCH2NLA, APOL4, RPL18P10, AP000347.2, FAM86B3P, USP30

Transcription factor: LHX4 (LIM homeobox 4)
